Disease: autosomal recessive intellectual developmental disorder 14
Species: Rattus norvegicus
Database: Alliance of Genome Resources disease annotations
Description: An autosomal recessive intellectual developmental disorder that has material basis in homozygous mutation in the TECR gene on chromosome 19p13.
Identifier: DOID:0081188
Synonyms: INTELLECTUAL DISABILITY, AUTOSOMAL RECESSIVE 14; mental retardation, autosomal recessive 14; MRT14; TECR-RELATED CONDITION
Parent terms: is a autosomal recessive intellectual developmental disorder
Evidence codes: IEA electronic annotation

Associated genes (1):
- Tecr (trans-2,3-enoyl-CoA reductase): implicated via orthology, IEA based on TECR (Hsa)
